homologous chromosome segregation
Homo sapiens, Harmonizome dataset GO Biological Process Annotations 2023

The cell cycle process in which replicated homologous chromosomes are organized and then physically separated and apportioned to two sets during the first division of the meiotic cell cycle. Each replicated chromosome, composed of two sister chromatids, aligns at the cell equator, paired with its homologous partner; this pairing off, referred to as synapsis, permits genetic recombination. One homolog (both sister chromatids) of each morphologic type goes into each of the resulting chromosome sets. (Gene Ontology, GO_0045143)

Link: http://amigo.geneontology.org/amigo/term/GO_0045143
Set type: biological process
Association: gene-biological process associations from curated gene annotations
Measurement: association by literature curation

Genes (23):
MEIKIN, KASH5, PTTG1, RNF212B, SIRT7, FANCD2, PTTG3P, PTTG2, CENPC, FMN2, MAJIN, MEI4, TERB2, PRDM9, RNF212, SYCP1, PSMC3IP, ANKRD31, ZCWPW1, TERB1, IHO1, MEIOB, MND1
